Gene list: Enhanced Contextual Conditioning Behavior MP:0009453
Species: Mus musculus
Database: Enrichr library MGI Mammalian Phenotype Level 4 2024
Set type: genes associated with a phenotype
Resource: http://www.informatics.jax.org/

Genes (34):
- Cacna1c (calcium channel, voltage-dependent, L type, alpha 1C subunit)
- Caskin1 (CASK interacting protein 1)
- Gpr85 (G protein-coupled receptor 85)
- Rasgrp3 (RAS, guanyl releasing protein 3)
- Btbd9 (BTB domain containing 9)
- Nbea (neurobeachin)
- Fabp7 (fatty acid binding protein 7, brain)
- Sox2 (SRY (sex determining region Y)-box 2)
- Rnf103 (ring finger protein 103)
- CYP21A1P
- Disc1 (disrupted in schizophrenia 1)
- Kcnip3 (Kv channel interacting protein 3, calsenilin)
- Cacnb3 (calcium channel, voltage-dependent, beta 3 subunit)
- Marchf3 (membrane associated ring-CH-type finger 3)
- Il1r1 (interleukin 1 receptor, type I)
- Tmtc2 (transmembrane and tetratricopeptide repeat containing 2)
- Ubqln4 (ubiquilin 4)
- Slc8a2 (solute carrier family 8 (sodium/calcium exchanger), member 2)
- Shank3 (SH3 and multiple ankyrin repeat domains 3)
- Comt (catechol-O-methyltransferase)
- Ppp1r2 (protein phosphatase 1, regulatory inhibitor subunit 2)
- Lrfn2 (leucine rich repeat and fibronectin type III domain containing 2)
- C3 (complement component 3)
- Hdac2 (histone deacetylase 2)
- Gabrb3 (GABRB3, gamma-aminobutyric acid type A receptor subunit beta 3)
- Cacna2d1 (calcium channel, voltage-dependent, alpha2/delta subunit 1)
- Gabra2 (gamma-aminobutyric acid type A receptor subunit alpha 2)
- Cartpt (CART prepropeptide)
- Spire1 (spire type actin nucleation factor 1)
- Dele1 (DAP3 binding cell death enhancer 1)
- Kcnt2 (potassium channel, subfamily T, member 2)
- Cpeb3 (cytoplasmic polyadenylation element binding protein 3)
- Lrrtm1 (leucine rich repeat transmembrane neuronal 1)
- Npsr1 (neuropeptide S receptor 1)
